Organism: Homo sapiens
Source: miEAA, NPInter mature

microRNAs (131):
hsa-miR-570-3p, hsa-miR-154-3p, hsa-miR-323a-3p, hsa-miR-1283, hsa-miR-216b-5p, hsa-miR-153-3p, hsa-miR-875-3p, hsa-miR-448, hsa-miR-548v, hsa-miR-433-3p, hsa-miR-495-3p, hsa-miR-890, hsa-miR-6835-3p, hsa-miR-4295, hsa-miR-411-3p, hsa-miR-7-1-3p, hsa-miR-497-3p, hsa-miR-300, hsa-miR-4288, hsa-miR-302f, hsa-miR-9-3p, hsa-miR-203a-3p, hsa-miR-548q, hsa-miR-513a-3p, hsa-miR-494-3p,
hsa-miR-935, hsa-miR-2355-5p, hsa-miR-3143, hsa-miR-4282, hsa-miR-20b-3p, hsa-miR-561-3p, hsa-miR-3120-3p, hsa-miR-4303, hsa-miR-374a-3p, hsa-miR-126-3p, hsa-miR-574-3p, hsa-miR-3144-3p, hsa-miR-130a-3p, hsa-miR-632, hsa-miR-148a-3p, hsa-miR-152-3p, hsa-miR-493-3p, hsa-miR-3152-3p, hsa-miR-3666, hsa-miR-205-3p, hsa-miR-129-2-3p, hsa-miR-486-3p, hsa-miR-543, hsa-miR-34b-3p, hsa-miR-24-2-5p,
hsa-miR-548o-3p, hsa-miR-193a-3p, hsa-miR-138-2-3p, hsa-miR-557, hsa-miR-218-1-3p, hsa-miR-379-3p, hsa-miR-3163, hsa-miR-148b-3p, hsa-miR-106a-3p, hsa-miR-507, hsa-miR-1231, hsa-miR-4293, hsa-miR-629-3p, hsa-miR-139-3p, hsa-miR-3170, hsa-miR-124-3p, hsa-miR-568, hsa-miR-330-3p, hsa-miR-610, hsa-miR-374b-3p, hsa-miR-130b-3p, hsa-miR-122-3p, hsa-miR-141-3p, hsa-miR-454-3p, hsa-miR-381-3p,
hsa-miR-1179, hsa-miR-450b-3p, hsa-miR-615-3p, hsa-miR-24-1-5p, hsa-miR-655-3p, hsa-miR-512-3p, hsa-miR-3180-3p, hsa-miR-1261, hsa-miR-301b-3p, hsa-miR-101-3p, hsa-miR-654-3p, hsa-miR-609, hsa-miR-155-3p, hsa-miR-297, hsa-miR-377-3p, hsa-miR-4255, hsa-miR-369-3p, hsa-miR-34c-3p, hsa-miR-188-3p, hsa-miR-2115-3p, hsa-miR-2113, hsa-miR-1224-3p, hsa-miR-361-3p, hsa-miR-7-2-3p, hsa-miR-2117,
hsa-miR-1323, hsa-miR-579-3p, hsa-miR-301a-3p, hsa-miR-365a-3p, hsa-miR-200c-3p, hsa-miR-335-3p, hsa-miR-374c-5p, hsa-miR-410-3p, hsa-miR-505-3p, hsa-miR-424-3p, hsa-miR-1272, hsa-miR-194-5p, hsa-miR-421, hsa-miR-127-3p, hsa-miR-532-3p, hsa-miR-365b-3p, hsa-miR-4268, hsa-miR-656-3p, hsa-miR-197-3p, hsa-miR-485-3p, hsa-miR-4299, hsa-miR-3145-3p, hsa-miR-200a-3p, hsa-miR-449c-3p, hsa-miR-380-3p,
hsa-miR-3065-3p, hsa-miR-16-2-3p, hsa-miR-582-3p, hsa-miR-205-5p, hsa-miR-548p, hsa-miR-556-3p

microRNA set: LYSMD3
